Compound: AMG-900
Species: Homo sapiens
Database: Probes & Drugs

Targets (38):
- CLK2 (CDC like kinase 2): biochemical pActivity 5.49
- MAPKAPK2 (MAPK activated protein kinase 2): biochemical pActivity 5.57
- ULK1 (unc-51 like autophagy activating kinase 1): biochemical pActivity 6.72
- MAP4K5 (mitogen-activated protein kinase kinase kinase kinase 5): biochemical pActivity 5.77
- PRKCD (protein kinase C delta): biochemical pActivity 5.96
- AURKB (aurora kinase B): inhibitor, modulator; biochemical pActivity 8.4
- ABL1 (ABL proto-oncogene 1, non-receptor tyrosine kinase): biochemical pActivity 5.72
- STK26 (serine/threonine kinase 26): biochemical pActivity 5.52
- BRAF (B-Raf proto-oncogene, serine/threonine kinase): biochemical pActivity 5.61
- MAP3K5 (mitogen-activated protein kinase kinase kinase 5): biochemical pActivity 5.55
- TAOK1 (TAO kinase 1): biochemical pActivity 5.72
- MAPK14 (mitogen-activated protein kinase 14): biochemical pActivity 6.13
- MAP2K1 (mitogen-activated protein kinase kinase 1): biochemical pActivity 5.48
- RPS6KA4 (ribosomal protein S6 kinase A4): biochemical pActivity 5.68
- AURKA (aurora kinase A): inhibitor, modulator; biochemical pActivity 8.3
- BCR (BCR activator of RhoGEF and GTPase): biochemical pActivity 5.71
- CLK1 (CDC like kinase 1): biochemical pActivity 5.61
- CDK12 (cyclin dependent kinase 12): biochemical pActivity 5.53
- TOP2B (DNA topoisomerase II beta): biochemical pActivity 5.59
- RET (ret proto-oncogene): biochemical pActivity 5.94
- MAP3K3 (mitogen-activated protein kinase kinase kinase 3): biochemical pActivity 5.56
- RPS6KA5 (ribosomal protein S6 kinase A5): biochemical pActivity 5.67
- FES (FES proto-oncogene, tyrosine kinase): biochemical pActivity 6.9
- NEK1 (NIMA related kinase 1): biochemical pActivity 5.62
- PRKD2 (protein kinase D2): biochemical pActivity 5.25
- DDR1 (discoidin domain receptor tyrosine kinase 1): biochemical pActivity 6.96
- DDR2 (discoidin domain receptor tyrosine kinase 2): biochemical pActivity 6.53
- PRKD3 (protein kinase D3): biochemical pActivity 5.72
- MAP3K2 (mitogen-activated protein kinase kinase kinase 2): biochemical pActivity 5.71
- CAMK4 (calcium/calmodulin dependent protein kinase IV): biochemical pActivity 5.74
- NQO2 (N-ribosyldihydronicotinamide:quinone dehydrogenase 2): biochemical pActivity 5.47
- THRAP3 (thyroid hormone receptor associated protein 3): biochemical pActivity 5.56
- MAP4K2 (mitogen-activated protein kinase kinase kinase kinase 2): biochemical pActivity 6.73
- CLK3 (CDC like kinase 3): biochemical pActivity 5.83
- AURKC (aurora kinase C): inhibitor, modulator; biochemical pActivity 9.0
- TAOK3 (TAO kinase 3): biochemical pActivity 5.75
- CDK13 (cyclin dependent kinase 13): biochemical pActivity 5.6
- MAP2K2 (mitogen-activated protein kinase kinase 2): biochemical pActivity 5.46
